# Cops2

Organism: Mus musculus
Source: miEAA, miRTarBase mature

microRNAs (9):
- mmu-miR-1264-3p
- mmu-miR-15a-5p
- mmu-miR-17-5p
- mmu-miR-1905
- mmu-miR-1936
- mmu-miR-34b-3p
- mmu-miR-484
- mmu-miR-490-3p
- mmu-miR-501-5p
